Organism: Danio rerio
Source: Alliance of Genome Resources disease annotations
Evidence codes: IEA electronic annotation

Associated genes (4):
- clcn3 (Cl-/H+ antiporter 3): implicated via orthology, IEA based on GEF1 (Sce)
- clcn4 (Cl-/H+ antiporter 4): implicated via orthology, IEA based on GEF1 (Sce)
- clcn5a (Cl-/H+ antiporter 5a): implicated via orthology, IEA based on Clcn5 (Mmu)
- clcn5b (Cl-/H+ antiporter 5b): implicated via orthology, IEA based on Clcn5 (Mmu)

Further genes annotated to more specific terms (1):
ocrl

Disease: Dent disease
A renal tubular transport disease that is characterized by tubular proteinuria, hypercalciuria, calcium nephrolithiasis, nephrocalcinosis and chronic kidney failure.
Identifier: DOID:0050699
Synonyms: Dent's disease; X-linked hypercalciuric nephrocalcinosis
Parent terms: is a X-linked recessive disease; is a renal tubular transport disease; is a nephrolithiasis
Child terms with annotated genes: Dent disease 1 (2); Dent disease 2 (1); low molecular weight proteinuria with hypercalciuric nephrocalcinosis (4)
